Organism: Canis lupus familiaris
Source: Gene Ontology annotations
Aspect: molecular function
Evidence codes: IBA biological aspect of ancestor; IEA electronic annotation

Genes annotated directly (1):
- ENPP1 (ectonucleotide pyrophosphatase/phosphodiesterase 1): enables, IBA; IEA

Further genes annotated to more specific terms (6):
- A0A8I3N5V7
- ENPP5 (ectonucleotide pyrophosphatase/phosphodiesterase family member 5)
- FLAD1
- NUDT12 (nudix hydrolase 12)
- NUDT17 (nudix hydrolase 17)
- NUDT6 (nudix hydrolase 6)

GO term: dinucleotide phosphatase activity
Catalysis of the reaction: a dinucleotide + H2O = 2 mononucleotides.
Identifier: GO:0004551
Synonyms: nucleotide pyrophosphatase activity
Parent terms: is a pyrophosphatase activity
Child terms with annotated genes: NAD+ diphosphatase activity (1); NADH pyrophosphatase activity (4); FAD diphosphatase activity (2)
